# Thiamine-1 iModulon

Organism: Escherichia coli K-12 MG1655
Source: iModulonDB, dataset precise1k
Method: independent component analysis of an RNA expression compendium
Expression variance explained: 0.90%

Member genes:
- thiB (b0068): thiamine ABC transporter periplasmic binding protein [Inorganic ion transport and metabolism]
- thiD (b2103): bifunctional hydroxymethylpyrimidine kinase/phosphomethylpyrimidine kinase [Coenzyme transport and metabolism]
- thiM (b2104): hydroxyethylthiazole kinase [Nucleotide transport and metabolism]
- thiH (b3990): 2-iminoacetate synthase [Coenzyme transport and metabolism]
- thiG (b3991): 1-deoxy-D-xylulose 5-phosphate:thiol sulfurtransferase [Coenzyme transport and metabolism]
- thiF (b3992): ThiS adenylyltransferase [Coenzyme transport and metabolism]
- thiE (b3993): thiamine phosphate synthase [Coenzyme transport and metabolism]
- thiC (b3994): phosphomethylpyrimidine synthase [Coenzyme transport and metabolism]
- thiS (b4407): sulfur carrier protein ThiS [Coenzyme transport and metabolism]

Regulator: Thiamine diphosphate
Function: Thiamine uptake and biosynthesis
Category: Uncharacterized
Overlap with the known regulon: precision 89%, recall 100%
